Organism: Homo sapiens
Source: ChEA3 tissue library, liver
Content: genes co-expressed with the factor in samples of this tissue

Co-expressed genes (300):
TOM1L1, SEPSECS, SLCO1B1, WWP1, HOOK1, NIPAL1, F13B, SLC25A13, MASP1, FGD4, CLDN12, MBL2, MMUT, NADK2, GYS2, ENPEP, ACADM, CLPX, AADAC, SLC38A4, PAH, SLC2A2, NR1H4, A1CF, HNMT,
PRRG4, SLC41A2, GC, NR5A2, ACBD5, TAPT1, PANK1, CBR4, SLC35D1, WDR72, F9, FAM110C, CYP4V2, DBT, GRAMD1C, SUCLG2, SORL1, LMBRD2, TSPAN12, MYO1B, UGP2, DMGDH, ABCA8, FAM8A1, XDH,
KCTD3, OTC, ENTPD5, CYP39A1, PI4K2B, C8A, RANBP3L, EHHADH, SEC24B, AGMO, ACOX1, KMO, ANGPTL3, C8B, COLEC10, CFH, ACADSB, CP, NUGGC, PUS10, ALDH5A1, SLC35A3, CTSO, ABCA6, SULT2A1,
CD302, FMO5, ADH6, CEPT1, NUDT12, RALGPS2, APOL6, LPIN2, SCML1, TPMT, BCKDHB, GHR, MTND4P20, ADH1B, PDSS2, PCTP, SCP2, DUSP16, MPDZ, RUNDC3B, C6, HAO1, CYP2C9, KLKB1, PBLD,
TTPA, FMO4, AGTR1, CDO1, GLYATL1, SALL1, LARP4, SAR1B, ETFDH, PCCA, SLC27A2, CYP2J2, ABCD3, AFM, IQGAP2, HSD17B4, LEPR, SRD5A1, CPB2, MTTP, ANKRD46, ST6GAL1, PLPP3, CPS1, PON1,
ITIH2, L3MBTL4, SOCS6, RAPH1, AC005336.4, GBP7, NNT, ALDH6A1, EPB41L4B, PIK3AP1, PDE3B, SLC22A3, IYD, GNE, HSDL2, DCUN1D4, DPYD, UTS2B, SLC17A1, RETSAT, SLC7A2, SELENOP, ALB, CREBL2, BHMT2,
IMPA1, DHTKD1, F11, NHLRC3, TLR3, ECM2, FAM149A, GGCX, CYP4F3, KCND3, PLSCR4, NDUFS1, GBA3, AHR, PON3, ALDH9A1, CAT, BAAT, ACSL1, MAOB, NDFIP1, SRD5A2, SLC17A3, TDO2, HSD17B13,
MCCC2, ALDOB, TLCD4, CEACAM1, KLHL2, ITCH, TMT1A, ACVR1C, CRYZ, DPYS, FMO3, SLCO1B3, SMIM14, NAPEPLD, HIBCH, NDRG2, SORBS1, LONP2, N4BP2L1, CYP2C8, PTPN3, ABAT, KNG1, LIN7A, ARHGAP12,
HOMER2, CYP7B1, TRPM8, CPEB3, HSD11B1, ACSM3, ALDH8A1, PAIP2B, AQP9, DEPDC7, SLC4A4, GAS2, SLC46A3, GATM, DECR1, MAP3K2, AKR1C6P, THNSL1, ALDH1B1, SLC30A1, ERLIN1, FOLH1, MMAA, CLDN1, TUBE1,
SLC22A10, IFNLR1, HLF, SOX5, SLC31A1, PEX13, CNGA1, RAPGEF4, ABCB11, C4BPB, HAO2, AK3, TCAIM, ABCA9, GIPC2, ZNF385B, SERPINC1, ABHD18, C1S, ABCG8, ARHGEF26, MTARC2, COBLL1, PLS1, DMRTA1,
TMEM192, EPHX2, SLC30A10, HSD17B6, HMGCS2, PNPO, EDNRB, PPP1R3B, MAT1A, KIAA1671, SERINC5, ABCG2, ACOT12, MTHFD1, SORBS2, CFB, CYP2C18, SLC25A15, SLC9B2, RIDA, PDE8A, CCDC198, ANKS4B, ACO1, TRAPPC8,
C1RL, C9, IL1RAP, LRP6, PIK3C2G, LIPG, IFNAR1, LARP1B, PLD1, SERPINA11, TMEM170B, ADH1A, SOWAHB, IPMK, SLC6A1, CFHR2, SFXN1, ASPA, F5, PPFIBP2, KLF12, SLC25A27, APOF, AGMAT, RP4-608O15.3

Transcription factor: HNF4G (hepatocyte nuclear factor 4 gamma)
